Organism: Homo sapiens
Source: Harmonizome dataset GeneSigDB Published Gene Signatures
Set type: PubMedID
Association: gene-PubMedID associations by PubMedID of publication reporting gene signature
Measurement: association by data aggregation

Genes (66):
- CCNG2 (cyclin G2)
- EPHA2 (EPH receptor A2)
- BASP1 (brain abundant membrane attached signal protein 1)
- APOBEC1 (apolipoprotein B mRNA editing enzyme catalytic subunit 1)
- ANKFY1 (ankyrin repeat and FYVE domain containing 1)
- DSTN (destrin, actin depolymerizing factor)
- LPIN1 (lipin 1)
- S100A4 (S100 calcium binding protein A4)
- CDCP1 (CUB domain containing protein 1)
- ASS1 (argininosuccinate synthase 1)
- DDIT4 (DNA damage inducible transcript 4)
- ZFPM1 (zinc finger protein, FOG family member 1)
- S100A3 (S100 calcium binding protein A3)
- SLC35E4 (solute carrier family 35 member E4)
- VAMP2 (vesicle associated membrane protein 2)
- FAS (Fas cell surface death receptor)
- SAT1 (spermidine/spermine N1-acetyltransferase 1)
- ANGPTL2 (angiopoietin like 2)
- DYNLT2 (dynein light chain Tctex-type 2)
- PTPN22 (protein tyrosine phosphatase non-receptor type 22)
- GPN3 (GPN-loop GTPase 3)
- TANGO2 (transport and golgi organization 2 homolog)
- CANX (calnexin)
- ERCC5 (ERCC excision repair 5, endonuclease)
- ULK1 (unc-51 like autophagy activating kinase 1)
- PLPBP (pyridoxal phosphate binding protein)
- PMM1 (phosphomannomutase 1)
- BTG2 (BTG anti-proliferation factor 2)
- S100A10 (S100 calcium binding protein A10)
- MAN2B1 (mannosidase alpha class 2B member 1)
- CARHSP1 (calcium regulated heat stable protein 1)
- PIGF (phosphatidylinositol glycan anchor biosynthesis class F)
- CDKN1A (cyclin dependent kinase inhibitor 1A)
- ANXA1 (annexin A1)
- AK1 (adenylate kinase 1)
- SLC66A3 (solute carrier family 66 member 3)
- TP53 (tumor protein p53)
- SLC25A17 (solute carrier family 25 member 17)
- TYROBP (transmembrane immune signaling adaptor TYROBP)
- H2AC4 (H2A clustered histone 4)
- HMGCL (3-hydroxy-3-methylglutaryl-CoA lyase)
- ABLIM1 (actin binding LIM protein 1)
- IFT25 (intraflagellar transport 25)
- NOTCH1 (notch receptor 1)
- APAF1 (apoptotic peptidase activating factor 1)
- CALML5 (calmodulin like 5)
- TRAFD1 (TRAF-type zinc finger domain containing 1)
- EI24 (EI24 autophagy associated transmembrane protein)
- SMIM11 (small integral membrane protein 11)
- CUBN (cubilin)
- SEMA4B (semaphorin 4B)
- SUSD6 (sushi domain containing 6)
- LRPAP1 (LDL receptor related protein associated protein 1)
- TMEM43 (transmembrane protein 43)
- COL19A1 (collagen type XIX alpha 1 chain)
- CHCHD5 (coiled-coil-helix-coiled-coil-helix domain containing 5)
- BCL2L11 (BCL2 like 11)
- PLEC (plectin)
- BTG1 (BTG anti-proliferation factor 1)
- GTSE1 (G2 and S-phase expressed 1)
- GSN (gelsolin)
- MDM2 (MDM2 proto-oncogene)
- RRM2 (ribonucleotide reductase regulatory subunit M2)
- TPP1 (tripeptidyl peptidase 1)
- FCGBP (Fc gamma binding protein)
- HPCAL1 (hippocalcin like 1)

Gene list: 11423996-table1
Study: PMID:11423996
Link: http://genesigdb.org/genesigdb/signaturedetail.jsp?signatureId=11423996-table1
